Organism: Homo sapiens
Source: GenCC gene-disease validity submissions

Genes (2):
- PLAT (plasminogen activator, tissue type): limited (autosomal recessive, LiferaOmics) PMID:27417437
- VPS50 (VPS50 subunit of EARP/GARPII complex): limited (autosomal recessive, LiferaOmics) PMID:37644014

Disease: hydrocephalus
Identifier: MONDO:0001150
